Structure: elbow rest of mesenchyme
Species: Mus musculus
Database: Alliance of Genome Resources curated wild-type expression
Identifier: EMAPA:18430
Parent terms: part of elbow mesenchyme
Aspect: anatomical structure

Genes expressed here (2):
- Htra1 (HtrA serine peptidase 1): (TS23, RNA in situ) PMID:21267068
- Itgb1bp2 (integrin beta 1 binding protein 2): (TS23, RNA in situ) PMID:21267068
